Organism: Sus scrofa
Source: Gene Ontology annotations
Aspect: biological process
Further genes annotated only to more specific terms: 308
Evidence codes: IBA biological aspect of ancestor; IEA electronic annotation; ISS sequence or structural similarity

Genes annotated directly (3):
- CENPW (centromere protein W): involved in, IEA; IBA
- ARPP19 (cAMP regulated phosphoprotein 19): involved in, ISS
- ENSA (endosulfine alpha): involved in, ISS

Genes annotated directly: involved in, IBA (38):
ANAPC10, ASPM, ATM, ATR, CDT1, CLTC, HASPIN, LOC100127131, LOC100155138, LOC100158003, LOC100510930, MCPH1, MYB, MYBL1, MYBL2, NEDD1, P02554, PPP2CA, PPP2CB, PTPN6, SKA2, SKA3, TUBA1A, TUBA1B, TUBA4A,
TUBA8, TUBAL3, TUBB, TUBB1, TUBB3, TUBB6, TUBD1, TUBE1, TUBG2, TUBGCP3, TUBGCP5, TUBGCP6, WDHD1

Genes annotated directly: involved in, IEA (35):
ABRAXAS2, AURKA, CCNO, CDC23, CENPC, CEP250, CUL3, EDNRA, FBXL7, FIRRM, GEM, IK, KIF15, KIF18A, KIF18B, MIS12, NCAPD2, NEK2, NRDE2, NUDT15, PHF13, PLK1, PPP1R12A, PRDM5, RECQL5,
SETDB2, SNX33, SNX9, TBCD, USP16, WAPL, WEE1, WEE2, XRCC2, ZW10

Genes annotated directly: involved in, IBA; IEA (5):
CENPE, CENPF, CENPT, NEK9, SKA1

GO term: mitotic cell cycle
Progression through the phases of the mitotic cell cycle, the most common eukaryotic cell cycle, which canonically comprises four successive phases called G1, S, G2, and M and includes replication of the genome and the subsequent segregation of chromosomes into daughter cells. In some variant cell cycles nuclear replication or nuclear division may not be followed by cell division, or G1 and G2 phases may be absent.
Identifier: GO:0000278
Parent terms: is a cell cycle
Child terms with annotated genes: endomitotic cell cycle (1); cell cycle comprising mitosis without cytokinesis (1); mitotic cell cycle process (337)
